Organism: Nakaseomyces glabratus CBS 138
Source: Gene Ontology annotations
Aspect: biological process
Evidence codes: IEA electronic annotation

Genes annotated directly (1):
- MET15: acts upstream of or within, IEA

GO term: L-homocysteine biosynthetic process
The chemical reactions and pathways resulting in the formation of L-homocysteine.
Identifier: GO:0071269
Synonyms: L-homocysteine anabolism; L-homocysteine biosynthesis; L-homocysteine formation; L-homocysteine synthesis
Parent terms: is a sulfur amino acid biosynthetic process; is a serine family amino acid biosynthetic process; is a homocysteine metabolic process; is a non-proteinogenic amino acid biosynthetic process
